Organism: Homo sapiens
Source: Harmonizome dataset GWASdb SNP-Disease Associations (part 1 of 2)
Set type: disease
Association: gene-disease associations by manual GWAS curation
Measurement: genetic association by data aggregation from genome-wide association and other genetic association studies

Genes (3615):
MYRF, HLA-DRA, FEN1, HLA-DQB1, TSBP1, INS, MTNR1B, CDH13, PRRC2A, APOC1, HNF1A, C6orf47, HLA-DQA1, NOTCH4, G6PC2, PPT2, BAG6, HSPA1L, TNXB, HLA-DQB2, GTF2H1, VWA7, RNF5, TAP2, HLA-DOB,
ARAP1, MICB, HSPA1B, GCKR, ACADS, PYROXD2, CFB, SLC44A4, MADD, WHR1, C2, MSH5, APOM, RAB3IL1, LPL, ZPR1, APOA5, BUD13, MCM8, LIPC, HECTD4, BTNL2, DDX39B, FADS3, ACADL,
TMEM150B, HK1, CETP, MLXIPL, HPS5, CAMK2B, APOB, CPS1, ELOVL2, EDC4, CDKAL1, IL6R, SERPINA1, NALF1, SLC9A9, ABCA1, NKAIN3, GPN1, NR1H3, SPATA31H1, FTO, OPCML, ADIPOQ, KCNQ1, ZNF512,
NECTIN2, TOMM40, LOC157273, SCD5, TNFSF13B, PNPLA3, GCK, LPA, IL2RA, SH2B3, GALNT2, PPP4R3B, APOE, SYCP2L, GLS2, ABCB11, TFAP2B, ABO, RAB3GAP1, GTF2IRD1, ERBIN, HPS1, OXR1, CMTM8, TTC39B,
SYNE2, DAGLA, FADS2, RBMS2, TMEM258, FADS1, UIMC1, TCF7L2, SPRYD4, RPS26, CYP4F2, STK32B, FUT6, LOC339622, LOC100507389, TSEN2, HERPUD1, CRP, SLC30A8, LEPR, KLHL14, AQP9, ERBB3, PKMYT1, PCSK1,
PCIF1, GIT2, FN3KRP, IGF2BP2, ZNF335, CRTAC1, GLIS3, CERS4, PLXNA4, LY6G6C, UGT1A10, GPANK1, SERPINE1, PPID, IRF6, IGF2, NTAN1, PLTP, PTPN2, RNF152, ITGA11, HKDC1, TMEM14A, FUT8, UTP25,
SLC1A4, LDHA, AGPAT1, ADCY5, OFCC1, FLT1, PAK5, BEST1, CMIP, ARHGAP10, COL23A1, PTPN9, ARHGEF3, HMGCR, SKIC2, MAEA, HFE, FTH1, COBLL1, CTSH, LOC646736, ANK1, HMGA2, ATP10D, HELQ,
PRIM1, BRSK1, UGT1A6, BACH2, PDXDC1, ALG14, SAA1, ADAM10, YKT6, CTNND2, CLEC16A, NCAM1, NAA25, TMEM229B, CTLA4, PLG, SORCS2, GRIK2, PTPRD, TBX5, MINDY2, RHBDL2, EHMT2, HLA-DQA2, C6orf15,
BRD2, CUX2, TCF19, HCP5, TIMP2, LDHC, MICA, LIN28B, BICD1, PDSS2, CAMK1D, BACE2, UGT1A7, VPS37C, AGER, CLTCL1, NLRP3, MRPL33, GPSM3, PRAMEF12, ZNF483, CDKN2B-AS1, LOC100294145, REV3L, CRY2,
SLCO1B1, HLA-C, PKD2L1, LMO7, HLA-B, PON1, CCDC154, SLC25A1, DOCK7, ASH2L, ZFR2, RPLP0P2, CELF2, LDLR, RASGRP1, PKD1L3, PHGDH, IFIH1, TLK1, PMFBP1, TAT, CTNNA3, SLC16A10, AMN1, FLOT1,
TMPRSS6, SNX17, AP1G1, CHST11, JAZF1, APOC3, PHLPP2, CD5, PSORS1C1, KANSL1L, THADA, RORA, ESRRG, ASTN2, DGKB, CELSR2, SLC14A2, KSR2, HPR, RSPO3, APOA1, HCG18, RXRG, GNL3, CSMD1,
FRMD4A, DHX38, PPM1K, MARVELD3, CD6, ABHD16A, SKOR2, PBRM1, SYT7, SLC12A1, TRPM1, LOC100287329, TEKT5, POU5F1, MARCHF1, FSTL4, KLKB1, MUC21, BCAS1, POLG, BAZ1B, ATF6, TBL2, WFS1, BLTP1,
MYO1E, GSDMB, CNTNAP2, SSBP3, RRN3, LOC100132529, SLC16A13, SLC2A2, ACE, RPS11, SVIL, HOGA1, AGBL1, PRKN, ALK, RNF39, IST1, GRIP1, SHOC1, AFF3, EFR3B, ITGA9, BCL6B, MUCL3, UGT1A8,
FNDC4, DPYSL5, PF4, ZNF821, ATXN1L, KNOP1, ITPKB, ATP11AUN, WNK1, CORIN, OLAH, MID1, DLG4, BNC2, PDE3A, UGT1A3, GIPR, DNER, ABCF1, SPINT4, PLEKHA6, BCL7B, PEPD, SKAP2, USP1,
MAGI3, MMP9, DNAJB3P, PSORS1C3, SLC60A2, TENM2, CPT1A, DNTTIP1, UST, SYNPR, SLC37A3, TIMELESS, SPOCK1, FCRL3, SIRPG, ALMS1, TM4SF5, NUBP2, HNF1B, RBFOX1, ZNF91, CAMTA1, FZD9, SGF29, ELP5,
TRAF3IP2-AS1, ADAMTS3, ZBTB20, COL1A2, CHN2, ARHGEF6, LOC100128028, EXT1, ABCA13, RNF111, NEGR1, AP3S2, CEP350, CD69, SMOC1, RFC5, GPC6, TAP1, HPSE2, LARGE1, TMEM132D, TGM4, GALNT18, WWOX, CHD6,
MIP, PRKD2, PAPPA, ARID1B, CDC123, SORBS2, SLAMF1, SAP30L, POLR1H, MAP3K15, LY6G5B, ASIC2, F12, KCNJ11, LCORL, LOC100128714, ERBB4, PRKCQ, PRKCE, CLEC3B, SFI1, PSRC1, HMG20A, DOCK4, BABAM2,
TTC4, TRIM31, TENM4, RYR2, PSMB8, NOX4, TYK2, TDRD3, CCDC85A, TREM2, MEG3, PRMT8, ITPR2, TGFBR3, MACROD2, GABRB3, TRIM40, PCDH9, PPM1H, SETBP1, MGAT5, KIF26B, LY6G6E, TTC12, SLC6A12,
BMAL1, PRC1, ZFAND3, GPSM1, SLC44A3, SEZ6L, SLIT3, HNF4A, CALHM2, HCG23, ABCC8, USH2A, ATP6V0A2, SCARA5, OASL, ADGRL3, PPP1R18, IZUMO1, PPP2R2C, MYH9, DSCAML1, APOC1P1, NAV2, FAM107A, PTPRM,
LEPROT, UBE2E2, RBM47, NRXN3, MYL1, EXO1, SGCZ, NLRP11, PCDHA9, CD226, TP53INP1, DNM3, STAT4, MYH11, C12orf43, MYO9B, CLU, RAB6B, PPP1R37, IL7R, MTUS1, DAB1, THRB, RPS6KA2, LOC100507144,
LPAR3, VARS2, LMO1, NPAS3, IGF1, CCNQ, UBASH3A, DMGDH, KNG1, PRICKLE2, SLC39A11, NCALD, PTPRT, SLC12A9, TNKS2, SMARCA2, BCAS3, SLC22A3, TH, TRIP6, LAMA1, ST6GALNAC3, CSMD3, BRAF, MLEC,
SPTA1, C11orf65, ANKRD30A, SRR, SGSM2, ATXN7L3, GRAMD1B, COL9A1, RPSAP52, BCO2, ADRB1, HCG9, MYO5B, SPPL3, PIK3C2G, PDGFC, COL4A2, FCMR, KALRN, CADPS, SYNPO, BMAL2, LINC00578, ZNF101, CRTC1,
SPRED2, CAPSL, EFCAB8, PIGR, KIF11, GRK5, ROR1, CNTN6, SLIT2, HLA-DPA1, ANKLE2, MRPS35, TBC1D9, LRRC8C, GAB2, GAB3, FGF21, PNLIPRP2, ZNF600, ST3GAL1, N4BP2, LOC728755, HCG26, VGLL4, IL18,
ADAMTS9-AS2, LINC00347, ABHD3, BEGAIN, TRIM66, UAP1, UNC119B, RALYL, GLDN, TRPM3, RAB5C, TVP23C-CDRT4, ANKRD28, ST6GAL1, KCNJ1, ZBTB38, VWA2, ZNF536, FBXL7, SLC26A9, B3GAT1, ITGA8, SEPTIN14, ACOXL, ZMAT4,
GRID1, WDR72, DPF3, CERS6, ZNF385B, FBN3, KCNK16, SGCG, LOC100506403, ILKAP, RBM6, CNTNAP4, MSMO1, HAO1, IL10, ANKS1A, NLGN1, DNAJC25, HYDIN, SLC9B1, LPAL2, PSKH1, LY6G5C, LOC100505710, DPCD,
ATP6V0A4, LMBRD2, MCTP2, ANKS1B, ARPP21, PPARGC1A, RNF185, RGL1, SIM1, NELL1, TNFSF18, SYNE1, GRM5, PLAA, NPRL3, IL24, CPEB1, METAP1D, TSGA10, MRPL30, SYT9, ARL15, KLHDC8B, SDHAF4, RREB1,
LIMK2, DCC, RBMS3, PDE10A, PMPCA, NDST4, APOC4, DPYD, SCN7A, RIMS1, NGDN, ABAT, MORC1, DUSP16, FARP1, LOXL2, NOTCH2, DLG2, VPS26A, RBMS1, STK4, LTA, DAAM2, FOCAD, ATP9B,
PPIL6, BBS9, ST14, LST1, PTPRG, BMP6, GPRC6A, CLEC2D, NUSAP1, KDM3B, TIMP3, LTA4H, LOC400706, EHHADH, CTIF, NCSTN, AP3B2, DGKD, AMPD3, NAV1, LOC100287290, SEMA5A, PHF21A, SRRT, SLC17A5,
YME1L1, DIRC3, RNF212, TBCA, WWC1, HCK, MAGI2, SNORD48, MSH3, IGSF5, DPEP2, NCOA5, SLC36A4, SHC4, TAFA1, PHF2P1, ZP1, MYO6, CYP4F3, MYH15, GRB10, NRG1, HLA-DPB1, OPN5, LOC339166,
C1QTNF6, INPP4B, PIP5K1B, SH3BP5, HERC1, TSHZ2, UGGT1, SUGCT, CGNL1, RADIL, KPNA3, PPARG, PLD1, CNIH3, ST6GALNAC2, AOPEP, FBXL22, LRP1B, PDE4D, ADGRD1, CRACDL, CYP4V2, VPS13C, GPC5, EEFSEC,
AKT3, ATP2B2, COL26A1, CPEB3, ENOX1, LDAH, ATM, CFAP44, SLC9B2, USP53, GDAP1L1, SV2B, SYN2, AGPAT3, SNX7, OLFM2, ZNF664, RUNX1, BANP, AHI1-DT, NPAT, MGLL, PNP, CNTLN, BCL3,
ADGRA2, LCT, ECE2, NOSTRIN, GCC1, THSD4, UVSSA, ARHGAP15, HLTF, PCNX2, MYO3B, CYP19A1, FGF12, PGM1, NR3C2, SORL1, FOXO3, DNAH2, JAZF1-AS1, AKAP6, FYB2, IL2, C3orf85, NFATC2, TLE4,
DARS2, ZSWIM3, STIM2, PDZRN3, SPAG16, CTNNA2, BEST3, HPS4, TMEFF2, PRIM2, ZFP36L1, TMEM163, CALM2, SULF1, ACKR1, EIF4A2, SASH1, PLA2G4C, BST1, TNNI3, SPARC, CUBN, SCN2B, SSU72, TNFRSF11A,
IDE, SOX7, CDC5L, GLIS1, EIPR1, AQP4-AS1, ADCY2, FAT3, AHI1, AGXT2, GABRA4, TACR3, NTSR1, MAML2, TMEM266, RFK, MAP3K1, TEX12, DHRS11, BORCS8-MEF2B, SYT1, NR1I3, GCNT1, KIAA1217, MS4A6A,
SHISA9, BTG1, NCKAP1L, PDE1C, CYP4F11, DDC, SRGAP1, HHLA2, CCDC88C, ROR2, SLC1A2, RARRES1, CENPW, LOC100506532, CACHD1, KIRREL3, UBXN4, CNTN5, KDM2B, SLC22A23, ALDH1L1-AS2, RHOU, B3GALNT1, IQCH, ARHGEF7,
FLJ32955, RNF10, GAS2, ADGRB3, FOXK1, LRRC4C, ADGB, ETS1, HRH4, MALRD1, GABRG3, PDE8A, SPATA16, ZBTB16, PDE4B, TOMM7, TSHZ1, NTRK2, MYO5A, SELENON, FOXN3, RETN, PALM2AKAP2, CENPM, ADAD1,
CACNA1D, CLSTN2, DYNC1H1, UNC13C, PPARD, PVT1, SNRPN, CARS1, CD2BP2, EXD3, MGST3, TAFA2, FHIT, SDK2, PLXNA2, TNS4, PDLIM5, HTR4, HECW2, PUS7, TBC1D10B, ABTB3, USP3, HTR7, HDAC9,
AKR1E2, KLHL42, AGAP1, STEAP1B, P3H3, SNX29, DPP4, RGS7, SLCO3A1, SCARB2, ZFYVE28, MTARC1, CCBE1, NTN1, CACNA1C, SLC66A2, TFIP11, FYN, SORBS1, CACNG2, CLPTM1L, CNTN3, NTMT1, ATP11B, MECOM,
SRPK2, PTH1R, ZNF804B, KCNMB2, DDX4, CWF19L2, BPI, CCNJL, PTGFRN, CREG2, PDZD2, ZNF615, CASR, TXN, PCSK2, ZFHX4, RGS6, PRDM5, TNRC6A, SGIP1, ABCA4, ACHE, SYK, PTCHD3, CCDC102A,
SLC2A4, TCERG1L, PITRM1, PIWIL4, SHROOM2, OPRM1, EP400, SPECC1, ADGRV1, FST, TNRC6B, NEDD4L, POGLUT3, VAV3, NTM, MAP7, LINC00486, ANTXR1, ASAP1, CREB5, RNF44, SLC6A1, PTTG1, HIVEP2, LAMA2,
MAGI1, CLPTM1, LOC100288798, SLC24A3, GNLY, NRIP1, LINC02389, CLIP4, ARGFX, KCNQ3, LDLRAD4, CFDP1, LOC388813, LRRTM4, SLC13A1, CACNG3, MBOAT1, SRP68, XXYLT1, SRPRB, PARD3B, TTC7B, DNAH8, SYN3, VPS13A,
PEX5L, HIGD1C, ANKH, CR2, PDE3B, NKX2-1, TMPO, SAMD12, HIVEP3, USP12, NMNAT2, PRR11, LINC02898, COL4A1, CCDC33, ZNF239, RGS17, CD58, CPVL, STK32C, PIEZO2, SLC10A6, ELMO1, CHUK, ZNF695,
UNC5C, CR1, PER3, LYRM4, OTULINL, APP, NTMT2, PFKP, DLGAP2, NOX5, DOCK5, STUM, ICA1, RIMS2, PLS1, NMU, ACP7, SULT4A1, SH3BP4, LPIN2, PRR22, MPHOSPH6, RPL6, PREX2, PRR14L,
TRAFD1, CCDC92, NUDT8, PRLR, CAPZB, SUPV3L1, ZFAND6, DSG3, CNTN4, NRG3, KIAA1671, MSRB3, ZNF608, PSORS1C2, VAV2, PCSK5, FOXP1, TSPAN5, MAPK14, BANK1, SYNE3, LRMDA, CCDC175, BCL2, KIF16B,
GRIK4, NOD1, VCAN, TMEM108, ALX4, IPPK, ADRA1A, PDE6C, ABCA8, MYO16, CDC6, GLRA3, DAPP1, PICALM, HEPACAM, MED27, LOC100507205, DOK6, PRKG2, IL1RAP, NUDT21, GPA33, TNFRSF1B, COL13A1, RYR3,
KCNAB1, RAPGEF1, CCDC6, AMZ1, ZNF441, SAMD5, EXT2, CDH12, ANO2, PDE4A, SLIT1, FHOD3, CTSB, QSOX1, TMED7-TICAM2, BAALC, LMX1B, MAN2A1, ARHGAP26, RFTN1, BMPR1B, ZNF8, SSR3, ST6GALNAC5, MAN1A1,
SLC24A4, PHTF2, LRP11, ABCA7, SRBD1, DSG4, CAMK2D, ST6GAL2, VAX1, CFAP53, MMP26, ARHGAP42, ZNF451, PEAK1, CHODL, PTGES, BCAT1, GABRE, COX7B2, EMSY, NTN4, TBC1D22A, HORMAD2, TEX41, KCNJ6,
TBC1D31, SPEN-AS1, ALS2, BRD7, ME3, HLA-DRB1, TBL1X, TBC1D14, SLC16A9, HECTD3, SANBR, MAP3K11, GRIK1, PRR16, SLC12A3, ATRNL1, TMEM260, SH3RF2, SMYD3, MANBA, PTEN, PGPEP1L, GULP1, PDE5A, ABCC4,
LOC399715, MPPE1, TBCD, LHX6, KIF17, SUCLG2, APLF, TRPC1, NFIA, PCNX1, IQSEC1, BBOX1, TMBIM4, EMBP1, TLE2, ADAMTSL1, VKORC1L1, ZNF626, TIAM1, EYS, SPARCL1, ITPR1, IFNGR1, ADAM12, SHISAL2A,
PANX1, MPRIP, PYY, RETREG1, ATP8A1, BEND3, DTHD1, THSD7A, NAALADL2, ACOX1, SLC38A7, CFAP100, ATXN7, BCL11A, CYP4A11, LAMC2, ELMOD3, TMED3, EPHA4, IQCJ, USP45, AP4B1, STT3A, ZNF365, SLC35F1,
SH3YL1, MUM1, PAX9, TINAG, CFH, UBE3C, TTC23L, ABHD17C, NXPH1, DAPK1, PTPN11, KNSTRN, NUTF2, CFAP221, LY96, SLC12A8, DYNC2H1, DIPK1B, LOC643542, GGH, DDOST, NEBL, MAP3K20, LOC646730, C8orf34,
SARDH, COL18A1, NIBAN1, PIGL, PRKG1, HAPLN1, FBXL17, CERS3, KAZN, CAV2, HOMER3, GPM6A, KLK14, PTPDC1, CFAP61, CTSA, ANKRD50, SAA2, PLEKHA2, RNF8, IQGAP2, UBE2D3, SLC20A2, SLC8A1, FEM1C,
SPEN, HERPUD2, ZNF350, ANK2, PRCP, TBX10, IL34, LY86-AS1, FDX1, KCNK17, NETO1, TTC39A, KCNJ15, KCNN2, MAML3, EPHA3, SRL, DCDC2, ZNF71, CORO1C, P4HA2, SLC25A26, SCAI, NPHP3-AS1, GPR20,
FLI1, LINC01194, GRM4, GRK3, NCKAP5, MICU3, JAKMIP1, RNLS, RTL1, DSCAM, KLHL1, NAV3, LOC643339, SLC6A13, LOC100506023, GEMIN4, XPNPEP3, BCKDHB, ESPL1, AJAP1, TTC41P, GPATCH1, REXO6P, DNAH9, COX4I1,
TMEM135, MAP3K13, CBFA2T3, PUS10, NR5A2, DMD, PHACTR1, ALPP, KRT71, FGD3, THOC5, MARCHF11, ZCCHC14, PINK1, DAZAP1, TSHR, EML6, PLEKHG7, COL19A1, ACER2, TSPAN15, TAFA4, ABI3BP, XYLT1, VSIG10,
WDR93, XIRP2, CYRIB, HS2ST1, MACF1, FUT2, ASB7, CDHR5, TTC38, ZNF836, ENO4, PDE8B, PRKCA, IQGAP3, RANBP3, C7, IL1RAPL1, WDPCP, HRH1, ODF1, PLOD2, ERO1A, FITM2, SEMA6D, EYA2,
ZNRF3, BCAR3, ERG, CHIT1, ALDH3B1, LEKR1, NFIC, PARP4, CD28, LOC339529, CRYZL1, ENTREP2, SLC6A20, KCNN3, GP6, ISM1, ADAMTS9, SMS, MITF, TNFRSF21, IL12RB1, LRRC41, DNAH11, PRR5, TULP4,
IKBKB, TXNRD1, MIDN, LUZP2, TUBGCP6, WLS, BRIP1, THSD7B, SNTB1, TMPRSS15, CPPED1, NT5DC1, ANKRD53, ZDHHC21, CCDC60, APOLD1, CDH17, CNGB3, PRDM2, PGBD5, DNAH7, TMEM170A, D21S2088E, FLVCR1, SEC16A,
GPHN, MEGF10, MIR100HG, OTUD7A, AFAP1L1, GALNT10, B4GALT6, LHFPL6, PLCB4, CRYBA4, CAPN9, C8B, UBE2G1, GRIA3, SLC25A21, TTC13, RNF149, KCNK3, MIR31HG, FBXW7, GNAO1, ADA2, EXOC2, KCTD19, PLEKHG4,
OSBPL3, BIN1, BASP1-AS1, PLA2R1, CACNA2D4, RPL3L, OR2L13, DYSF, RPP30, INPP4A, KCNA2, ACACB, MAP3K5, PLB1, MRPL1, GJA5, HTR5A, AHNAK, CDH23, GSG1L, SLC6A6, GSPT1, CDH11, PGLYRP4, PPFIA2,
C4orf50, JKAMP, SAMD3, SDK1, ARMC2, ITPR3, TCP11L2, SGSM1, NKAIN2, RBM18, RUNX2, WDFY4, DPP10, LOC100505498, GREM2, GJA9-MYCBP, DOCK8, HS3ST2, LOC100506869, NOL4, RNF150, RELCH, SGK1, PALLD, PTPRN2,
SPATS1, TSLIG3C, DYNC1I1, MAD1L1, IPCEF1, TMEM120B, CLUL1, ZDHHC19, TBC1D15, TMEM63C, MFAP5, RNF34, NRXN1, TFRC, CHL1, EFR3A, KANSL1, PDSS1, LRRC36, SCOC, SH2D4A, ABTB2, COLEC12, PAX2, TNIP1,
MED11, FXYD1, GABRG1, LOC645513, EPHB2, EDIL3, RNF220, CDYL2, TGFBRAP1, DENND1A, SACK1H, JAK1, MSH6, TBC1D1, CASP8, LOC100129345, ZNF202, RNF17, VTCN1, ADGRA3, SIK3, PHACTR2, SNHG28, CYP2U1, CENPL,
NCOR1, MICOS10, LARP1B, ENPP5, SLC25A37, TDRP, GAP43, TSPO, ARPIN-AP3S2, LOXHD1, PLIN3, ALB, HPF1, LOC284661, TSPAN8, LDLRAD3, SNX10, L3HYPDH, PVR, KLHDC4, CDA, CFAP144, SLC4A5, ITGB3, GRIN2B,
KCNMA1, DEF8, MRPS33, LPP, DCHS2, CDH20, TMF1, AUTS2, CNBD1, LOC400682, MGAT4C, ARL5B, PBLD, CPAMD8, TTC19, PPFIBP2, LMCD1, IL15, SNCAIP, DDX31, RALGAPA2, EFTUD2, MYO18A, STARD13, SPNS3,
PRTG, FABP2, ATP8A2, EFNA5, MEIS1, SPTB, MOB3A, WIPF1, PELI1, NUP214, PLCG2, PADI2, DEMA1, CA10, WIPI1, SAGE1, PDYN, GPATCH2, KDSR, GRIN3A, C9orf72, STAC, L3MBTL4, NBN, UBE2N,
LAMB1, MIRLET7BHG, HMMR, SF3A2, PYHIN1, KIAA0825, FSTL5, PIGN, DTD1, PTPN12, DNAJC15, EPB41L2, PTDSS1, DNAH5, BNIP3, MTHFSD, TBC1D5, GALNTL6, NCOA1, ESF1, MAP3K4, TTLL11, SLTM, SH3BGR, FAM20A,
CA5A, HGF, L3MBTL3, ANKRD40CL, CASP4, ERV3-1, SLCO6A1, DCDC2C, SCLY, OSTF1, CABLES1, KDM3A, TMEM181, LHPP, LOC100289495, ADAMTS16, CDH5, PPP1R14A, MLKL, PEX7, NDUFS1, SYT17, RTF2, PRDM11, FRMPD2,
MAST4, ARHGAP22, LVRN, IQGAP1, SLC14A1, MCTP1, MRPS18A, CMKLR2, TAFA5, B4GALNT3, WFDC1, SPIRE1, MLIP, ANP32CP, PDE11A, TRMT10A, COBL, TRPC6, ARHGEF28, GBF1, VWDE, RFTN2, SV2C, TSPAN18, ARGLU1-DT,
ATP10A, SOX5, NPSR1, FGD5, WDR64, C1S, DSG1, C12orf57, PANK1, KDM4C, LOC100506368, ATRN, ADD1, ROBO2, STX8, TMEM45A, DHRS3, FZD4, LILRB4, COL6A3, RNF217, RALGPS2, MSI2, INSR, SRGAP3,
VRK2, FCHSD2, XPO1, MBP, RRAS2, ZNF521, AGBL4, MTHFD1L, P2RY2, PTPN5, FRMD7, PSD3, GLP2R, CADM4, ESPNP, ZBP1, FA2H, ADAM30, C1QA, LOC643770, SELE, GNA14, VSX2, SLC1A1, LOC63930,
MROH8, RBFOX3, USP34, LIN52, EPHA5, RAD51B, PAFAH1B2, CCDC146, SLC25A43, LCP2, WDR86, ZNF714, POU6F2, PIK3C2A, STK38, PTGR3, OR51B5, CEMIP, ACSS3, MAPRE2, STON1-GTF2A1L, FBXO32, SEC16B, PLEKHG3, VAT1L,
LPGAT1, ADCY8, AFAP1, STXBP4, GLG1, LRRC32, NPR2, SLC6A7, LOC100506497, CACNA1I, RAP2A, PKD1L2, CRB1, TYR, SLC7A2, SCARB1, NTRK3, LINC01630, HHIP, ZDHHC7, MS4A4A, CPNE4, TNS3, DNAAF19, TRMT9B

Gene set: glucose metabolism disease
Link: http://jjwanglab.org/gwasdb/gwasdb2/gwasdb2/go_trait/DOID:4194
